Disease: congenital stationary night blindness 1A
Species: Homo sapiens
Database: Rat Genome Database disease ontology annotations
Description: A congenital stationary night blindness that has material basis in mutation in the NYX gene on chromosome Xp11.4.
Identifier: DOID:0110870
Synonyms: congenital stationary night blindness 1A, X-linked; congenital stationary night blindness, type 1A; congenital stationary night blindness, with myopia; CSNB1A; CSNB, complete, X-linked; myopia-night blindness
Parent terms: is a congenital stationary night blindness; is a X-linked recessive disease
Evidence codes: IAGP association of genotype and phenotype; ISS sequence or structural similarity

Genes annotated directly (1):
- NYX (nyctalopin): IAGP from ClinVar; IAGP from OMIM; IAGP from ClinVar PMID:11062472; 6 more
